Organism: Drosophila melanogaster
Source: Gene Ontology annotations
Aspect: molecular function
Evidence codes: IBA biological aspect of ancestor; IEA electronic annotation; ISS sequence or structural similarity

Genes annotated directly (2):
- CG7272 (uncharacterized protein): enables, IEA; ISS; IBA
- slv (saliva): enables, IEA; ISS; IBA

Genes annotated directly: enables, IEA (18):
- CG1208 (uncharacterized protein)
- CG1213 (uncharacterized protein)
- CG14606 (uncharacterized protein)
- CG15406 (uncharacterized protein)
- CG15408 (uncharacterized protein)
- CG3285 (uncharacterized protein)
- CG33281 (uncharacterized protein)
- CG33282 (uncharacterized protein)
- CG4607 (uncharacterized protein)
- CG6484 (uncharacterized protein)
- CG8249 (uncharacterized protein)
- CG8837 (uncharacterized protein)
- Glut3 (Glucose transporter type 3)
- nebu (nebulosa)
- pippin (pippin)
- sut4
- Tret1-1 (Trehalose transporter 1-1)
- Tret1-2 (Trehalose transporter 1-2)

Further genes annotated to more specific terms (16):
- CG6901 (uncharacterized protein)
- Smvt (Sodium-dependent multivitamin transporter)
- CG14605 (uncharacterized protein)
- CG17930 (uncharacterized protein)
- sut1
- CG32054 (uncharacterized protein)
- CG32053 (uncharacterized protein)
- MFS3 (Major Facilitator Superfamily Transporter 3)
- Glut1 (Glucose transporter 1)
- Srg2 (Sting-regulated gene 2)
- CG7882 (uncharacterized protein)
- CG31100 (uncharacterized protein)
- CG17929 (uncharacterized protein)
- sut2
- CG6293 (uncharacterized protein)
- sut3

GO term: sugar transmembrane transporter activity
Enables the transfer of a sugar from one side of a membrane to the other. A sugar is any member of a class of sweet, water-soluble, crystallizable carbohydrates, which are the monosaccharides and smaller oligosaccharides.
Identifier: GO:0051119
Parent terms: is a carbohydrate transmembrane transporter activity
Child terms with annotated genes: monosaccharide transmembrane transporter activity (20)
